# BPTF (bromodomain PHD finger transcription factor)

Organism: Homo sapiens
Source: ChEA3, GTEx co-expression library
Content: the 300 genes whose expression follows the factor's most closely across GTEx samples

Co-expressed genes (300):
KMT2A, EP400, U2SURP, TSC1, SRRM1, DOP1A, EXOSC10, POGZ, CPSF6, SMARCAD1, BDP1, TRRAP, LUC7L3, CHD6, BOD1L1, KMT2C, MGA, CEP295, ZNF236, ERCC3, BLTP1, RBM26, BRD10, TOP2B, HPS4,
SFPQ, BCLAF1, PHIP, DMTF1, ZNF638, CHD8, YLPM1, YTHDC1, UBXN7, CAND1, ADNP, CPLANE1, CDK13, SRSF11, ZNF793, C2CD5, TASOR, EP300, NSD3, RBM25, LAMTOR2, BIRC6, SMIM12, ZFP30, SETD2,
MED23, SMARCC2, TCERG1, SART3, PAXIP1, ANKRD36, PNISR, NKTR, UBN2, MAP3K4, PRPF39, USP48, NISCH, JMJD1C, REV1, ARID4B, DDX17, SUN1, HECTD4, CARF, MTBP, SNRNP200, WDR33, MDN1, GOLGA8A,
ZNF439, PRRC2C, CEP290, PAN3, PAXBP1, ZC3H11A, RAPGEF6, KMT2E, WAC, CREBBP, CNOT6, SHPRH, ASH1L, TAS2R5, RASA1, SUPT16H, PRRC2B, NIPBL, NCOA6, CTDSPL2, MBTD1, NSD1, BAZ2B, CRAMP1, YTHDC2,
TRIM33, RALGAPA1, SETD5, DROSHA, CAPRIN2, BRD1, PRPF8, VPS13C, HUWE1, RBM33, HAUS5, MAPKBP1, QSER1, PRR12, ZNF175, UHRF2, GIGYF1, CROCCP3, LAS1L, INTS2, KAT6B, CEP44, OGA, GPATCH8, LATS1,
ZNF292, TARDBP, PHF3, SKIC3, RNF181, CEP120, RALGAPB, ZNF519, APPBP2, SPEN, ZRANB2, ZNF528, POU2F1, SNF8, INTS6L, ZSCAN12, KPNA5, RBM5, NYNRIN, ZNF521, KIAA1328, ZNF334, PCDHA2, RIF1, PLCG1,
ZNF157, ZNF418, PTCH1, TARBP1, ZNF662, SFSWAP, ZNF337, ZC3H6, EML5, PUM2, WDR11, ANKRD36B, ZNF596, RBBP6, MMS19, KDM4C, CIC, CLK4, NUMA1, LENG8, GSTO1, SYNE1, MORN1, TSC2, CHD9,
SRSF5, NUP133, BICRAL, TTC21B, DCAF16, ZC2HC1A, LINC02210, TNKS, RBBP4, TNRC6A, PLEKHG5, TCTN2, MAP3K12, CCDC66, TUT4, PCMTD2, TAS2R4, SCAND1, CREBZF, S100PBP, GADD45GIP1, AASDH, USP34, SURF1, PLXNA3,
UBE2F, MTCL2, ZNF461, BICD1, ZNF445, GNG5, LINC01772, ARID1B, C20orf204, PHC1, PHF2, ZNF248, ZNF549, STX16, CNOT2, ZFP14, MON2, LRCH3, KANSL1, HNRNPA3, HNRNPH3, ZNF736, MRPL20, PRPF6, CEP95,
DCAF17, UBR5, STARD4-AS1, MIEN1, TAF1, MCM3AP-AS1, RUFY2, VPS13B, LRIG2, RUNX1T1, SFI1, DVL2, SRRM2, PIK3C3, SPIN3, ZNF607, ZBED8, ATG2B, SENP7, STRC, CELF1, GPALPP1, ZNF286B, SMC3, ZNF738,
ZMYM4, ZNF767P, ZNF518A, CCNT2, HNRNPDL, FER, USP45, NDUFA2, TMC2, SRGAP2B, SNRNP70, ZNF37BP, ZNF721, BRAF, SMARCA2, UPF3A, SF3B1, ROMO1, HNRNPA1, CIRBP, FAM193A, SRGAP2C, UNK, TBC1D32, L3MBTL1,
MRPS11, AGO3, IP6K2, SLC26A5, MTCL1, NUP160, NUDT22, ZNF471, ZNF382, PET100, PKD1, TOMM40L, ZNF606, WDR19, POLE4, BLOC1S1, HNRNPU, ZNF709, EZH1, FBXO11, SEC31B, SLC24A5, METTL3, BRD2, RBM4B
